# epilepsy, familial focal, with variable foci 4

Organism: Homo sapiens
Source: GenCC gene-disease validity submissions

Genes (1):
- SCN3A (sodium voltage-gated channel alpha subunit 3): strong (autosomal dominant, Labcorp Genetics (formerly Invitae)) PMID:18242854 PMID:24157691; strong (autosomal dominant, G2P) PMID:18242854 PMID:24157691

Identifier: MONDO:0054776
